Cell type: Transient cells
Species: Homo sapiens
Database: PanglaoDB
Organ: Kidney
Germ layer: Mesoderm

Canonical markers (2):
SYT7, PARM1

Other markers (20):
- PIP4K2C (phosphatidylinositol-5-phosphate 4-kinase type 2 gamma)
- TMEM117 (transmembrane protein 117)
- ST14 (ST14 transmembrane serine protease matriptase)
- HEPACAM2 (HEPACAM family member 2)
- ACO2 (aconitase 2)
- CLCNKB (chloride voltage-gated channel Kb)
- SLC26A4 (solute carrier family 26 member 4)
- INSRR (insulin receptor related receptor)
- RHBG (Rh family B glycoprotein)
- ENPP5 (ectonucleotide pyrophosphatase/phosphodiesterase family member 5)
- CDC42BPB (CDC42 binding protein kinase beta)
- TMEM50B (transmembrane protein 50B)
- SLC43A2 (solute carrier family 43 member 2)
- ITGAV (integrin subunit alpha V)
- GCLC (glutamate-cysteine ligase catalytic subunit)
- CTNNB1 (catenin beta 1)
- COL18A1 (collagen type XVIII alpha 1 chain)
- SMPD1 (sphingomyelin phosphodiesterase 1)
- SEC23B (SEC23 homolog B, COPII component)
- OGDH (oxoglutarate dehydrogenase)
